Organism: Mus musculus
Source: TFLink, small- and large-scale evidence

Targets (3):
- Fgf3 (fibroblast growth factor 3)
- Lama1 (laminin, alpha 1)
- Sox4 (SRY (sex determining region Y)-box 4)

Transcription factor: Sox7 (SRY (sex determining region Y)-box 7)
